# negative regulation of fatty acid biosynthetic process

Organism: Schizosaccharomyces pombe
Source: Gene Ontology annotations
Aspect: biological process
Evidence codes: IBA biological aspect of ancestor

Any process that stops, prevents, or reduces the frequency, rate or extent of the chemical reactions and pathways resulting in the formation of fatty acids.

Genes annotated directly (1):
- iqw1 (WD repeat-containing protein): involved in, IBA

Identifier: GO:0045717
Synonyms: down regulation of fatty acid biosynthetic process; down-regulation of fatty acid biosynthetic process; downregulation of fatty acid biosynthetic process; negative regulation of fatty acid anabolism; negative regulation of fatty acid biosynthesis; negative regulation of fatty acid formation
Parent terms: is a regulation of fatty acid biosynthetic process; is a negative regulation of fatty acid metabolic process; is a negative regulation of lipid biosynthetic process
Regulates: negatively regulates fatty acid biosynthetic process
